Organism: Homo sapiens
Source: Gene Ontology annotations
Aspect: molecular function
Evidence codes: IBA biological aspect of ancestor; IDA direct assay; IEA electronic annotation

Genes annotated directly (1):
- AGPS: enables, IDA PMID:10415121; IDA PMID:8399344; IDA PMID:9553082; IEA; 1 more

GO term: alkylglycerone-phosphate synthase activity
Catalysis of the reaction: 1-acyl-glycerone 3-phosphate + a long-chain alcohol = 1-alkyl-glycerone 3-phosphate + a long-chain acid anion.
Identifier: GO:0008609
Parent terms: is a transferase activity, transferring alkyl or aryl (other than methyl) groups
